# response to fibroblast growth factor

Organism: Macaca mulatta
Source: Gene Ontology annotations
Aspect: biological process
Evidence codes: IEA electronic annotation

Any process that results in a change in state or activity of a cell or an organism (in terms of movement, secretion, enzyme production, gene expression, etc.) as a result of a fibroblast growth factor stimulus.

Genes annotated directly (1):
- NPR2 (natriuretic peptide receptor 2): involved in, IEA

Further genes annotated to more specific terms (50):
- FGF21 (fibroblast growth factor 21)
- FGF8 (fibroblast growth factor 8)
- FLRT2 (fibronectin leucine rich transmembrane protein 2)
- CEP57 (centrosomal protein 57)
- ZFP36 (ZFP36 ring finger protein)
- FGFRL1 (fibroblast growth factor receptor like 1)
- DLL4 (delta like canonical Notch ligand 4)
- HYAL2 (hyaluronidase 2)
- CHRD (chordin)
- NR4A1 (nuclear receptor subfamily 4 group A member 1)
- SHCBP1 (SHC binding and spindle associated 1)
- FGF22 (fibroblast growth factor 22)
- PTPN11 (protein tyrosine phosphatase non-receptor type 11)
- FGF5 (fibroblast growth factor 5)
- FGF18 (fibroblast growth factor 18)
- FGF2 (fibroblast growth factor 2)
- FGF19 (fibroblast growth factor 19)
- FRS2 (fibroblast growth factor receptor substrate 2)
- NDNF (neuron derived neurotrophic factor)
- HYAL1 (hyaluronidase 1)
- ZFP36L2 (ZFP36 ring finger protein like 2)
- KL (klotho)
- FGF16 (fibroblast growth factor 16)
- TBX2 (T-box transcription factor 2)
- FGF20 (fibroblast growth factor 20)
- FGF23 (fibroblast growth factor 23)
- FGF4 (fibroblast growth factor 4)
- CXCL8 (C-X-C motif chemokine ligand 8)
- EGR3 (early growth response 3)
- FGFR1 (fibroblast growth factor receptor 1)
- RAB14 (RAB14, member RAS oncogene family)
- DSTYK (dual serine/threonine and tyrosine protein kinase)
- FGF6 (fibroblast growth factor 6)
- CXCL13 (C-X-C motif chemokine ligand 13)
- TRIM71 (tripartite motif containing 71)
- FLRT3 (fibronectin leucine rich transmembrane protein 3)
- CCL5 (C-C motif chemokine ligand 5)
- FGFR3 (fibroblast growth factor receptor 3)
- FRS3 (fibroblast growth factor receptor substrate 3)
- FGF9 (fibroblast growth factor 9)
- CD44 (CD44 molecule)
- FGF7 (fibroblast growth factor 7)
- FGF3 (fibroblast growth factor 3)
- ZFP36L1 (ZFP36 ring finger protein like 1)
- FGF10 (fibroblast growth factor 10)
- FLRT1 (fibronectin leucine rich transmembrane protein 1)
- ZNF346 (zinc finger protein 346)
- NOG (noggin)
- FGF1 (fibroblast growth factor 1)
- FGFR2 (fibroblast growth factor receptor 2)

Identifier: GO:0071774
Synonyms: response to FGF stimulus; response to fibroblast growth factor stimulus
Parent terms: is a response to growth factor
Child terms with annotated genes: cellular response to fibroblast growth factor stimulus (50)
